proton-transporting ATPase activity, rotational mechanism
Arabidopsis thaliana, Gene Ontology annotations

Enables the transfer of protons from one side of a membrane to the other by a rotational mechanism according to the reaction: ATP + H2O + 4 H+(in) => ADP + phosphate + 5 H+(out).

Identifier: GO:0046961
Synonyms: hydrogen ion transporting ATPase activity, rotational mechanism
Parent terms: is a proton transmembrane transporter activity; is a ATPase-coupled monoatomic cation transmembrane transporter activity; is a ATPase activity, coupled to transmembrane movement of ions, rotational mechanism
Aspect: molecular function
Evidence codes: IBA biological aspect of ancestor; IEA electronic annotation; IGI genetic interaction; TAS traceable author statement

Genes annotated directly (5):
- TUF (vacuolar ATP synthase subunit E1): contributes to, TAS PMID:15610355 | enables, IEA; IBA
- VHA-E2 (vacuolar H+-ATPase subunit E isoform 2): enables, IEA; IBA
- VHA-E3 (vacuolar H+-ATPase subunit E isoform 3): enables, IEA; IBA
- PDE334 (ATPase, F0 complex, subunit B/B', bacterial/chloroplast): contributes to, IBA
- DET3 (vacuolar ATP synthase subunit C (VATC) / V-ATPase C subunit / vacuolar proton pump C subunit (DET3)): contributes to, IGI with SGD:S000001563 PMID:10617574 | enables, IEA

Genes annotated directly: enables, IEA (15):
AVA-P2, VAB1, VATG3, VAB3, AT4G02620, VAB2, AT2G16510, VAG2, AT2G25610, VHA-C3, AT3G42050, AT4G32530, VMA10, AVA-P4, AVA-P1

Genes annotated directly: contributes to, IBA | enables, IEA (9):
AT5G55290, VHA-A, VHA-A3, VHA-A1, AT3G58730, AT3G28710, AT3G28715, AT4G26710, VHA-A2
